MRPL1 (Saccharomyces cerevisiae): relations recorded in curated interaction databases

MRPL1 interacts with CCR4 (BioGRID) [PMID 29158339]; MRM1 (IntAct) [PMID 16429126]; MRPL10 (IntAct/BioGRID) [PMID 11805826, 16429126, 16554755]; MRPL13 (IntAct) [PMID 16429126]; MRPL15 (IntAct) [PMID 16429126, 16554755]; MRPL16 (IntAct) [PMID 16429126]; MRPL17 (IntAct) [PMID 16429126]; MRPL19 (IntAct/BioGRID) [PMID 11805826, 16429126]; MRPL20 (IntAct) [PMID 16429126]; MRPL22 (IntAct) [PMID 12392552, 16429126]; MRPL23 (IntAct) [PMID 16429126]; MRPL24 (IntAct) [PMID 16429126]; MRPL27 (IntAct) [PMID 16429126]; MRPL28 (IntAct) [PMID 16429126]; MRPL3 (IntAct) [PMID 16429126, 16554755]; MRPL35 (IntAct) [PMID 16429126]; MRPL36 (IntAct) [PMID 16429126]; MRPL39 (IntAct) [PMID 16429126]; MRPL4 (IntAct) [PMID 16429126, 16554755]; MRPL40 (IntAct) [PMID 16554755]; MRPL44 (IntAct) [PMID 16429126]; MRPL50 (IntAct) [PMID 12392552]; MRPL51 (IntAct) [PMID 12392552, 16429126]; MRPL9 (IntAct/BioGRID) [PMID 11805826, 16429126, 16554755]; NAB2 (BioGRID) [PMID 19840948].
MRPL1 interacts with SHQ1 (IntAct) [PMID 16429126]; SSA2 (IntAct) [PMID 16429126]; UTP20 (IntAct) [PMID 16429126].
MRPL1 is in a complex with MRPL10 (IntAct) [PMID 14681455, 25609543, 28154081]; MRPL11 (IntAct) [PMID 14681455, 25609543, 28154081]; MRPL13 (IntAct) [PMID 14681455, 25609543, 28154081]; MRPL15 (IntAct) [PMID 14681455, 25609543, 28154081]; MRPL16 (IntAct) [PMID 14681455, 25609543, 28154081]; MRPL17 (IntAct) [PMID 14681455, 25609543, 28154081]; MRPL19 (IntAct) [PMID 14681455, 25609543, 28154081]; MRPL20 (IntAct) [PMID 14681455, 25609543, 28154081]; MRPL22 (IntAct) [PMID 14681455, 25609543, 28154081]; MRPL23 (IntAct) [PMID 14681455, 25609543, 28154081]; MRPL24 (IntAct) [PMID 14681455, 25609543, 28154081]; MRPL27 (IntAct) [PMID 14681455, 25609543, 28154081]; MRPL28 (IntAct) [PMID 14681455, 25609543, 28154081]; MRPL3 (IntAct) [PMID 14681455, 25609543, 28154081]; MRPL32 (IntAct) [PMID 14681455, 25609543, 28154081]; MRPL33 (IntAct) [PMID 14681455, 25609543, 28154081]; MRPL35 (IntAct) [PMID 14681455, 25609543, 28154081]; MRPL36 (IntAct) [PMID 14681455, 25609543, 28154081]; MRPL37 (IntAct) [PMID 14681455, 25609543, 28154081]; MRPL38 (IntAct) [PMID 14681455, 25609543, 28154081]; MRPL39 (IntAct) [PMID 14681455, 25609543, 28154081]; MRPL4 (IntAct) [PMID 14681455, 25609543, 28154081]; MRPL40 (IntAct) [PMID 14681455, 25609543, 28154081]; MRPL44 (IntAct) [PMID 14681455, 25609543, 28154081]; MRPL49 (IntAct) [PMID 14681455, 25609543, 28154081].
MRPL1 is in a complex with MRPL50 (IntAct) [PMID 14681455, 25609543, 28154081]; MRPL51 (IntAct) [PMID 14681455, 25609543, 28154081]; MRPL9 (IntAct) [PMID 14681455, 25609543, 28154081].